Organism: Schizosaccharomyces pombe
Source: PomBase single-locus phenotype annotations

Genes whose perturbation gives this phenotype (1):
- mto1 (gamma tubulin complex linker Mto1): mto1-427 (amino_acid_mutation, Not assayed or wild type, microscopy) PMID:36980258

Phenotype: increased actomyosin contractile ring recoil time after ring ablation
A cell phenotype in which the recoil time of the cytokynetic ring after ring ablation is increased with respect to wild type. Experimentally, a localised cut or ablation is typically achieved using a laser. The recoil time is the time it takes the recoil to stop after laser ablation. This timing, in combination with the recoil distance are used to compute effective stiffness and drag of the ring components. See PMID:36980258.
Identifier: FYPO:0009104
Parent terms: is a abnormal actomyosin contractile ring
